Transcription factor: ZNF395 (zinc finger protein 395)
Species: Homo sapiens
Database: ChEA3 tissue library, hematopoietic
Content: genes co-expressed with the factor in samples of this tissue

Co-expressed genes (300):
CTC-512J14.5, TSPYL4, CTD-2021A8.2, ADAR, RP13-228J13.5, UBE4A, TXNDC8, WDR45, KIAA1671, CPNE1, CTD-2021A8.3, FRG1JP, C3orf52, SPATA7, ABCC2, RP13-565O16.2, NDUFB9P3, TRBV24OR9-2, AGAP7P, RP11-521C10.1, RP5-972B16.2, EHD3, EIF3KP3, RELL1, ZNF567,
SEPTIN7P3, SGSM2, FRG1DP, UBAP2L, KIDINS220, PES1P2, RFPL3S, INTS4, SLC39A6, SEC61A2, TMLHE, PCBP2P3, WDR44, CCDC14, RP11-101O6.2, RP11-261C10.7, GPRASP2, RP11-424E7.5, TMBIM7P, PIK3IP1, RBM5, SNTG2, AP000349.1, AP000349.2, RPL26P30,
POGLUT2P1, SLC9A3, UBTD2, RP11-506B6.5, WASHC4, CRYAA, MED28P2, RP11-336N8.2, AE000658.25, RPL7P36, PIK3CD, RP11-712C19.1, PURG, GCKR, PEX12P1, RPL7P53, RPL35AP4, RAB4B-EGLN2, RP11-457K10.2, ALG9, CNOT6L, RP11-307P22.1, EIF5P1, RPL30, AHDC1,
RP11-829H16.1, PPP1R2P4, PCF11, MYBPC3, UIMC1, NDUFB10, CDAN1, RAB37, RP11-812I20.2, RP3-435K13.1, COG3, ZNF444, ZNF734P, LINC01347, HOATZ, PSMD14, ATP8A2, C16orf86, SEMA6D, SLC35D1, DCLRE1C, SEPTIN7P2, ZNF816, RP11-492O8.1, ZNF33A,
GPR75-ASB3, OR2M1P, SAMD7, HNRNPDL, EIF1B, MTND1P33, MIER1, WDR49, EPS8L2, SLC25A32, ACBD6, IFT43, RP11-15J10.1, HSP90AB4P, NSUN4, MTMR10, SIVA1, SMURF1, RP11-8J23.1, GNA15, RP11-98L12.2, SYBU, VGLL4, PEX39, NME2P1,
KRT8P13, BMF, RPS23P3, RP11-526K21.2, SFPQ, RP11-104G3.2, MBP, NIPAL1, CTD-2555K7.1, CSNK1E, LINC00680, ZNF81, DDX54, INPP5D, MYO5C, YIPF3, PNRC2, BTBD6P1, CALM2P1, RP11-281P11.1, PPP1R16B, MAP9, RP1-172N19.1, NDRG1, RP11-552F3.12,
SLC12A4, SMN1, PSIP1, RP11-328P23.3, NKAPP1, MICF, RP11-397E7.2, RPS27P14, LZTS2, RP11-21C4.4, SPOCK2, ANKRD17, MMP11, RP11-463C14.1, CRACDL, AC010086.1, IMPACT, AC016582.2, IGLVVI-22-1, HK2, RPL39P36, CDK13, RBM22P12, ZNF266, RP11-553E24.1,
ARPP21, TGFBRAP1, SMN2, RP11-365O16.1, AC017035.2, IGBP1, NAP1L5, RPL35AP21, FAM219B, KCTD10, VPS13C, RBISP2, NANOGP1, DHRS7, ZBTB40, ZNF415P1, BRD7, RP11-384K6.6, RP11-232L2.1, HMGB1P21, TCEAL4, RP11-525G12.1, PEAK3, TTLL6, CUL1,
TXNDC9, USP50, ARID2, NT5CP1, MNMIP1, MCCD1P1, RPL7P33, TRDV3, PPP3CA, ANKRD12, CAPN8, TBC1D27P, TSC22D1, ZNF704, TRAJ59, RPS19P1, ANAPC15, LOC100421166, AC079767.3, TAOK3, OR2M5, SLC16A10, RPL7P26, B3GALT5, CLLU1-AS1,
ERMN, LGALS9B, PRELID3BP11, CTCF, ABCA1, NOTO, MRPL30P1, GIPC3, CCNL2, RPL34, PNPLA7, RP13-346H10.2, CTB-1048E9.7, RP11-750I4.2, RBBP6, IFT88, SLC7A9, KAT6A, CIC, BLK, DEPP1, HNRNPDLP2, PLXNA2, PDILT, PHF10,
RPL7L1P4, AKAP17A, BOLA2P3, RP1-199H16.6, ATP5MC1P1, GPATCH11, DPPA2P1, ODAD2, DPPA3, BCL2, HOXA3, TMIGD2, UBR2, ST3GAL6, MINDY4, WASF4P, AKR1D1, MBOAT7, CYP4F23P, AC009517.2, GTF2F1, FAM197Y9, ZNF575, FZD3, SPNS2,
PKIA, SLC25A13, PI4KB, CSRNP1, HAPSTR1, CDCA7L, SIGLEC8, ACVR1, CNR1, CXCL8, TAC4, AC133551.1, FNIP1, AC068533.7, TRAJ58, INSC, RP11-666A8.11, RC3H1, RPL7P50, TPO, TCF7L2, CRCP, ARGLU1, AC004980.7, TRAJ61
